Organism: Saccharomyces cerevisiae S288C
Source: Gene Ontology annotations
Aspect: molecular function
Evidence codes: IDA direct assay

Genes annotated directly (1):
- UBP2 (ubiquitin-specific protease UBP2): enables, IDA PMID:19920177

GO term: K63-linked deubiquitinase activity
Hydrolysis of a ubiquitin unit from a ubiquitinated protein linked via the Lys63 residue of ubiquitin.
Identifier: GO:0061578
Synonyms: K63-specific deubiquitinase activity; Lys63-specific deubiquitinase activity
Parent terms: is a deubiquitinase activity
